# cellular response to interleukin-12

Organism: Bos taurus
Source: Gene Ontology annotations
Aspect: biological process
Evidence codes: IEA electronic annotation

Any process that results in a change in state or activity of a cell (in terms of movement, secretion, enzyme production, gene expression, etc.) as a result of an interleukin-12 stimulus.

Genes annotated directly (1):
- CD47 (CD47 molecule): involved in, IEA

Further genes annotated to more specific terms (6):
IL12RB2, TYK2, JAK2, IL12RB1, IL12A, IL12B

Identifier: GO:0071349
Synonyms: cellular response to IL-12
Parent terms: is a response to interleukin-12; is a cellular response to cytokine stimulus
Child terms with annotated genes: interleukin-12-mediated signaling pathway (6)
